Organism: Homo sapiens
Source: miEAA, GO Annotations indirect mature

microRNAs (18):
hsa-miR-15a-5p, hsa-miR-24-3p, hsa-miR-3155a, hsa-miR-3155b, hsa-miR-3663-5p, hsa-miR-371a-5p, hsa-miR-371b-5p, hsa-miR-372-5p, hsa-miR-373-5p, hsa-miR-433-5p, hsa-miR-4781-3p, hsa-miR-484, hsa-miR-5587-5p, hsa-miR-6131, hsa-miR-616-5p, hsa-miR-6801-5p, hsa-miR-6843-3p, hsa-miR-6848-3p

microRNA set: positive regulation of glutamate-cysteine ligase activity (GO:0035229)
